CD4-positive, CD25-positive, alpha-beta regulatory T cell differentiation (GO:0002361)
Mus musculus, miEAA, GO Annotations indirect mature

microRNAs (16):
- mmu-let-7b-5p
- mmu-miR-1264-3p
- mmu-miR-150-5p
- mmu-miR-15a-5p
- mmu-miR-1971
- mmu-miR-1981-5p
- mmu-miR-210-3p
- mmu-miR-3087-3p
- mmu-miR-3110-5p
- mmu-miR-340-5p
- mmu-miR-3470b
- mmu-miR-5125
- mmu-miR-5127
- mmu-miR-742-3p
- mmu-miR-7b-5p
- mmu-miR-9-5p
